GO term: serine O-acyltransferase activity
Species: Danio rerio
Database: Gene Ontology annotations
Description: Catalysis of the reaction: a fatty acyl-CoA + L-seryl-[protein] = CoA + O-fatty acyl-L-seryl-[protein].
Identifier: GO:0016412
Parent terms: is a acyltransferase activity, transferring groups other than amino-acyl groups
Aspect: molecular function
Evidence codes: IBA biological aspect of ancestor; IDA direct assay; IEA electronic annotation; ISS sequence or structural similarity

Genes annotated directly (1):
- mboat4 (membrane bound O-acyltransferase domain containing 4): enables, IDA PMID:18443287; ISS; IBA; IEA
